Organism: Drosophila melanogaster
Source: FlyEnrichr library GO Cellular Component 2018
Set type: genes annotated to a Gene Ontology cellular component

Genes (10):
CG8176, AP-1-2beta, Hip1, AP-2sigma, AP-1sigma, AP-2alpha, AP-2mu, AP-1gamma, AP-1mu, VAChT

Set: clathrin adaptor complex (GO:0030131)
